Organism: Danio rerio
Source: Gene Ontology annotations
Aspect: molecular function
Evidence codes: IBA biological aspect of ancestor; ISS sequence or structural similarity

Genes annotated directly: enables, IBA (4):
ppp4r3a, ppp2r5b, ppp2r5a, tiprl

Genes annotated directly: enables, ISS (4):
- ambra1a (autophagy and beclin 1 regulator 1a)
- ambra1b (autophagy and beclin 1 regulator 1b)
- phactr4a
- phactr4b

Further genes annotated to more specific terms (1):
ptpa

GO term: protein phosphatase activator activity
Binds to and increases the activity of a protein phosphatase.
Identifier: GO:0072542
Parent terms: is a phosphatase activator activity; is a protein phosphatase regulator activity
Child terms with annotated genes: protein tyrosine phosphatase activator activity (1)
